negative regulation of glial cell apoptotic process (GO:0034351)
Rattus norvegicus, miEAA, GO Annotations indirect mature

microRNAs (2):
rno-miR-190a-5p rno-miR-27b-3p
